Organism: Homo sapiens
Source: Probes & Drugs

Targets (4):
- HTR1A (5-hydroxytryptamine receptor 1A): cellular pActivity 6.22
- SLC6A2 (solute carrier family 6 member 2): cellular pActivity 8.05
- SLC6A3 (solute carrier family 6 member 3): cellular pActivity 5.13
- SLC6A4 (solute carrier family 6 member 4): cellular pActivity 5.53

Compound: PD181594
